Organism: Homo sapiens
Source: ChEA3 tissue library, endocrine glands
Content: genes co-expressed with the factor in samples of this tissue

Co-expressed genes (300):
RPL35AP15, RP11-690C23.5, PSMB7P1, RP11-467M13.2, RP11-680G24.1, BIN2P2, RP11-320A16.1, RP11-347C12.8, RP11-139G7.1, CRYGFP, SNRPGP3, HMGN1P37, RAP1BP2, RPL7P4, CRYGEP, BRIX1P1, RAP1BP3, FXYD6P1, MYL12BP3, RP11-478H16.1, RP11-58H15.3, GSTM2P1, TRGV6, BIN2P1, NHP2P2,
LYPLA1P3, RP11-208C17.4, RPL30P15, CLIC4P3, BPIFB3, RP11-632K21.3, RP4-620F22.3, TRAV8-5, CRYGD, ACTBP12, ACTP1, RAP1BP1, PDLIM1P1, RP11-142C4.5, LINC02694, OR14L1, RP11-690C23.3, PSMA6P2, RAP1B, ATP5PBP4, RP3-452M16.1, LIMS1, PPBPP2, NAT8B, RP5-1055C14.6,
PF4, PPBP, GP9, CLEC1B, CMTM5, CTD-2345M20.2, SPDYE4, LY6G6F, TREML1, CTD-2244C20.1, RGS18, ATP5PFP1, ITGA2B, RP11-707G14.8, GLYATL1P1, MPIG6B, PLEK, RP11-122L4.2, RP11-133L14.2, FAM86GP, GP1BA, SLC35D3, RP11-589F5.4, TREML4, ATP5PBP2,
RPL6P21, PTCRA, PRUNE1P1, LEFTY1, RANP7, RP11-747H12.5, RP11-402P6.15, RP11-536C10.13, AC004837.3, RP11-151G12.2, RP11-249L21.4, RPSAP42, VDAC1P5, GP1BB, TRBV8-2, RAB33A, DDX6P2, CTD-2158P22.4, RP11-115D7.3, SELP, TUBAL3, SEPHS2P1, LY6G6D, SLC22A16, DAMA-236L13.19,
RP11-452J6.2, PROS2P, CGB3, EIF3KP3, PF4V1, AC097523.3, PROK2, RPL12P6, RP11-97C18.1, CDC42P2, ANKRD26P1, NCR3, DYNLT5, AKR1C7P, EFHC2, RSU1P1, RP11-368M16.6, ADH5P2, TBXAS1, CD40LG, RP11-561N12.1, TRIM40, CCNHP1, PSTPIP2, CCNG1P1,
RP5-1132H15.2, UBE2V1P1, PSMA6P4, TRBV7-4, RP4-560B9.4, FERMT3, TUBB1, SLFN14, NAT8, TSPAN32, BIN2, SPDYC, PSMC1P12, AC138645.1, PGAM1P12, AC015849.14, GYS2, SPX, HTR2A, P2RX1, RP1-97D16.1, RP13-258O15.1, VPS35P1, TNF, TRBV7-3,
SUCLA2P1, IFITM9P, RP11-435I10.3, RP11-137D19.1, AKIRIN2P1, CTD-2057J6.2, RP11-756G12.1, RP11-474L11.3, RP5-984P4.1, ALOX12, AC013429.4, RPS23P3, OR10G9, BTK, RP11-693J15.3, RP11-442P12.2, RP11-578F21.9, FMR1NB, ZNF317P1, RP5-1189B24.1, RP11-274J15.2, RP11-344P13.3, CYP2F2P, SLC25A5P4, OR7E41P,
ELOCP3, ASNSP4, RP11-701P16.3, FXNP1, LYPLA1P1, SLC25A3P2, HNRNPA1P28, ZNF733P, RP1-172N19.4, IL6STP1, RP11-575C1.1, CNTNAP3P5, GNG5P3, ST13P6, PPIAP24, RP11-348M3.2, RPL7AP12, ELOCP18, RP1-161C16.1, RP11-274J2.1, NACAP2, XRCC6P5, CDC27P2, INKA1, CNN2P7,
RBPMS2P1, TXNP3, RP11-486O13.5, CTB-1I21.2, ABHD17AP5, PGBDF, RPL17P2, CTSG, UBE2WP1, AMD1P2, RP11-77G22.2, NACAP7, RP1-130G2.1, UBE2V1P9, NMD3P2, SLC25A5P7, AC093106.6, UBE3AP2, MPL, FAR2, RPL7L1P4, AC006033.22, RSL24D1P3, TUBA8, TM6SF1,
CTC-512J14.5, RP11-46H11.2, RSPO2, RBMXP1, RP5-1158E12.2, GSTM5P1, RP11-463C8.5, RP11-319C21.1, AC092646.2, RPL10P14, CD244, RPS4Y2, BX255923.2, RPL9P31, GBP7, RRM2P3, PHB2P1, RSU1, CBX3P3, MFNG, GP6, NPM1P10, IFNB1, RP11-798K23.5, PAPSS1,
OR1R1, TXNP4, RHCE, MROH5, U40455.1, SP7, HMGB1P48, XCL2, TPM3P2, RP1-305B16.3, RP11-348H3.2, CLIC1P1, RP13-150K15.1, MRPL3P1, RP11-584P21.4, RP5-961K14.1, RP11-451O18.1, RP11-346M5.1, SDHCP4, DAPP1, RP11-666O2.5, AC008155.1, RPS4XP18, RP11-577H5.1, H3P38,
DYTN, PSMA6, CTBP2P6, RP11-736I10.2, HSPA8P6, RP11-1074O12.1, EEF1DP5, ANGPT1, TUBB8P10, TAF7L, EAF2, TPM3P4, YWHAZP7, AC098614.1, RPSAP67, HNRNPA1P1, C11orf21, HNRNPA3P13, CDC42P4, ILK, RP11-432I13.6, ABRACL, SLC25A1P3, MRPL48P1, ME2P1

Transcription factor: GFI1B (growth factor independent 1B transcriptional repressor)
